Organism: Danio rerio
Source: Alliance of Genome Resources disease annotations
Evidence codes: IEA electronic annotation

Associated genes (2):
- crb2a (crumbs cell polarity complex component 2a): implicated via orthology, IEA based on CRB2 (Hsa)
- crb2b (crumbs cell polarity complex component 2b): implicated via orthology, IEA based on CRB2 (Hsa)

Disease: ventriculomegaly - cystic kidney disease
A syndrome characterized by onset in utero of dilated cerebral ventricles and microscopic renal tubular cysts that has material basis in homozygous or compound heterozygous mutation in the CRB2 gene on chromosome 9q33.3.
Identifier: DOID:0111625
Synonyms: congenital nephrosis-cerebral ventriculomegaly syndrome; cystic kidney disease with ventriculomegaly; VMCKD
Parent terms: is a autosomal recessive disease; is a hydrocephalus; is a syndrome; is a cystic kidney disease; is a Ventriculomegaly
